# SNUC5

Organism: Homo sapiens
Source: Harmonizome dataset CCLE Cell Line Gene Expression Profiles
Set type: cell line
Association: gene-cell line associations by differential expression of gene across cell lines
Measurement: gene expression by microarray

cell line derived from large_intestine (Cancer Cell Line Encyclopedia)

High expression (102):
- RBMS2 (RNA binding motif single stranded interacting protein 2)
- ANKRD1 (ankyrin repeat domain 1)
- LYG1 (lysozyme g1)
- C4BPB (complement component 4 binding protein beta)
- SLCO1B1 (solute carrier organic anion transporter family member 1B1)
- RSL1D1 (ribosomal L1 domain containing 1)
- CATSPER3 (cation channel sperm associated 3)
- CES3 (carboxylesterase 3)
- RNF215 (ring finger protein 215)
- PIWIL1 (piwi like RNA-mediated gene silencing 1)
- PITPNB (phosphatidylinositol transfer protein beta)
- KCNRG (potassium channel regulator)
- SNU13 (small nuclear ribonucleoprotein 13)
- ALDH8A1 (aldehyde dehydrogenase 8 family member A1)
- ARFGAP3 (ARF GTPase activating protein 3)
- LIF (LIF interleukin 6 family cytokine)
- FAM209A (family with sequence similarity 209 member A)
- YTHDC2 (YTH N6-methyladenosine RNA binding protein C2)
- PYROXD1 (pyridine nucleotide-disulphide oxidoreductase domain 1)
- TNFSF15 (TNF superfamily member 15)
- HOXB8 (homeobox B8)
- USP45 (ubiquitin specific peptidase 45)
- GDA (guanine deaminase)
- SLC4A11 (solute carrier family 4 member 11)
- ERMARD (ER membrane associated RNA degradation)
- SAV1 (salvador family WW domain containing protein 1)
- LOC100505912 (uncharacterized LOC100505912)
- CORIN (corin, serine peptidase)
- PRPF39 (pre-mRNA processing factor 39)
- SNHG10 (small nucleolar RNA host gene 10)
- METAP1 (methionyl aminopeptidase 1)
- NTSR1 (neurotensin receptor 1)
- EPHA2 (EPH receptor A2)
- AFG2A (AAA ATPase AFG2A)
- LDLR (low density lipoprotein receptor)
- LRRC37A3 (leucine rich repeat containing 37 member A3)
- ETV6 (ETS variant transcription factor 6)
- TMEM88 (transmembrane protein 88)
- IARS1 (isoleucyl-tRNA synthetase 1)
- KPNA5 (karyopherin subunit alpha 5)
- ACTR5 (actin related protein 5)
- PSMA5 (proteasome 20S subunit alpha 5)
- PCGF5 (polycomb group ring finger 5)
- ZNF204P (zinc finger protein 204, pseudogene)
- UNC13D (unc-13 homolog D)
- TRIML2 (tripartite motif family like 2)
- TMEM74B (transmembrane protein 74B)
- DCUN1D5 (defective in cullin neddylation 1 domain containing 5)
- ARHGAP18 (Rho GTPase activating protein 18)
- NT5DC3 (5'-nucleotidase domain containing 3)
- FRAS1 (Fraser extracellular matrix complex subunit 1)
- MATN3 (matrilin 3)
- SNX14 (sorting nexin 14)
- GRIK1-AS2 (GRIK1 antisense RNA 2)
- LRRC39 (leucine rich repeat containing 39)
- SPTBN5 (spectrin beta, non-erythrocytic 5)
- ZSCAN12P1 (zinc finger and SCAN domain containing 12 pseudogene 1)
- MRGPRX1 (MAS related GPR family member X1)
- BBS7 (Bardet-Biedl syndrome 7)
- ZNF236 (zinc finger protein 236)
- YIPF6 (Yip1 domain family member 6)
- POLDIP3 (DNA polymerase delta interacting protein 3)
- ANKS6 (ankyrin repeat and sterile alpha motif domain containing 6)
- HOXB3 (homeobox B3)
- IPO8 (importin 8)
- CALB2 (calbindin 2)
- CLEC4A (C-type lectin domain family 4 member A)
- SREK1IP1 (SREK1 interacting protein 1)
- MAP3K9 (mitogen-activated protein kinase kinase kinase 9)
- NUP58 (nucleoporin 58)
- GIPC2 (GIPC PDZ domain containing family member 2)
- SLC2A1 (solute carrier family 2 member 1)
- SPTLC2 (serine palmitoyltransferase long chain base subunit 2)
- LOC100506124 (uncharacterized LOC100506124)
- POLR1B (RNA polymerase I subunit B)
- CFLAR-AS1 (CFLAR antisense RNA 1)
- CTNNB1 (catenin beta 1)
- CFAP97 (cilia and flagella associated protein 97)
- PAQR3 (progestin and adipoQ receptor family member 3)
- C5orf63 (chromosome 5 open reading frame 63)
- WDR36 (WD repeat domain 36)
- POLM (DNA polymerase mu)
- CYSRT1 (cysteine rich tail 1)
- OSBPL3 (oxysterol binding protein like 3)
- RNF39 (ring finger protein 39)
- FOXJ1 (forkhead box J1)
- MTHFD1L (methylenetetrahydrofolate dehydrogenase (NADP+ dependent) 1 like)
- RNF207 (ring finger protein 207)
- PSMC2 (proteasome 26S subunit, ATPase 2)
- PRRG1 (proline rich and Gla domain 1)
- GPBP1 (GC-rich promoter binding protein 1)
- NARS1 (asparaginyl-tRNA synthetase 1)
- CYP2C9 (cytochrome P450 family 2 subfamily C member 9)
- PTPRU (protein tyrosine phosphatase receptor type U)
- POMGNT2 (protein O-linked mannose N-acetylglucosaminyltransferase 2 (beta 1,4-))
- SUN1 (Sad1 and UNC84 domain containing 1)
- PXN (paxillin)
- MINAR1 (membrane integral NOTCH2 associated receptor 1)
- CTDSPL (CTD small phosphatase like)
- SLC25A24 (solute carrier family 25 member 24)
- RUFY2 (RUN and FYVE domain containing 2)
- LRBA (LPS responsive beige-like anchor protein)

Low expression (346):
DUSP26, TEX30, ADAM10, CRIP3, TCL6, P4HA3, FAM124B, ATP1B2, SHC4, NPM2, SLC15A1, CIMIP6, SPATA4, ZNF71, SLC46A2, EID1, ARSI, CFAP61, PCBP3, SLC5A5, ZNF414, NFASC, GLYR1, TPD52L3, FAM3D,
GCNT7, NANOS3, SFRP5, GLYATL2, FLJ25758, NKX2-1-AS1, CHRNB2, CTLA4, TSHB, SOX15, GNLY, GGT5, GLRA1, SPRR2G, PNMA3, MLH1, ASB12, LOC152225, TPGS1, TAAR8, TBC1D10C, KRT85, CHRNA2, EPN1, PITX3,
BRME1, IBSP, SMCP, TRIM55, DNAI1, CYS1, DERL3, ZNF529, CMTM3, GLYATL1, TMEM185A, MTERF1, EDARADD, OSBP2, RTL8A, NPAS3, ELOVL5, KIR2DS4, RASD1, TBL1X, HLTF, CYP2A13, CTSF, LEFTY2, EFNB3,
LILRB3, ADIG, WHRN, BECN1, NICOL1, CHGB, GJA3, WNT8B, GRIN2B, LOC285000, FMN2, C16orf78, GAS7, PCDH12, RAX2, SCRG1, LOC728485, ICOSLG, LINC00092, DLX5, TECPR2, TRAV16, CROT, TUT4, DLGAP3,
ZBTB37, RGR, HYCC1, P3H2, CASC15, KCNJ16, CD80, WNK3, GRIK2, SLC46A1, ZSWIM3, PPFIA4, P2RX7, FAIM2, KRABD3, CCR7, MYOZ1, CILP, SLC5A10, CRYGC, ATP1A2, ZCWPW1, TIGD7, QKI, CNPY4,
SGIP1, MYBPC3, KLK3, AVPR1B, PUDP, H1-2, DTNA, FADS1, FAM178B, LOC100130872, SUN5, SLC7A8, LOC283887, TLR9, HLA-DRB1, GEMIN6, MIR1-1HG, LOC100505727, LOC100506725, ARL4D, AIPL1, PPFIA2, SEMA5B, MRC2, ZDHHC22,
CHRDL2, CDH16, LOC100505942, TMEM86A, SNX18, NOX5, CDC42EP3, GPR27, LILRB1, LOC100505474, FNDC4, FUZ, MAGI2-AS3, OSBPL1A, CDX1, SPAG16, ST3GAL3, CNR2, FXYD6, MTCL3, MFGE8, A2M, OR2B6, PRLHR, EPM2AIP1,
SNCG, MAGEA11, BEX3, CPZ, RPS20, EFHD1, CCDC63, CIMAP3, CAMK2A, MAP3K12, SHC2, RELN, CHRM3, PRKACB, HSD11B1L, ATP1B4, CAMK2B, KCNQ3, ATP8B5P, ELF5, IGDCC3, HBQ1, VWA3A, TREM1, PNLIPRP2,
LOC728024, ZNF512B, KIF1A, ADGRL4, H2BC5, MYBPH, HTR1B, RNLS, TRAT1, P2RX1, FIBIN, CZIB, CABP5, TP53TG5, SPIRE1, BTK, GNAO1, DSCR4, ST8SIA1, IGLV4-60, RAI1, FLT3, ZNF615, GIP, PLEKHG4B,
SMAP1, CFAP74, ZEB1-AS1, LOC729173, SEC14L3, NEUROD4, NAALADL1, FGF5, UGP2, ZNF804A, SALL4, PRDM7, TMEM213, UBE2Q2, ASB8, CACNA1H, MYH10, ETV2, HDC, SAG, SEZ6L, EXO5, CMKLR1, RTL8C, CACNG4,
MRPS33, STS, MINDY1, PXDC1, IP6K3, PML, OR7A5, DNAAF4, RHD, PRAF2, ASPNAT, CSRP2, TSLP, COL5A3, EDA, CHST10, LOC284788, SYNDIG1L, NPHP3-AS1, LOC100507403, FAXDC2, OR5K1, ITGA8, WT1-AS, RCN3,
GPHA2, FKBP5, NPC1L1, RBFOX1, SCN10A, PGBD5, PALMD, FGF1, NOS2, ZNF559, ART1, RBMS1, NPR1, FOXN4, CA1, DYDC1, ACVRL1, DNAAF11, FAM107A, TMEM175, LRFN2, ALG10B, STAT5B, TAS1R1, NDST3,
HGF, SCARF2, LOC100130503, UNC5C, SLC5A2, AKAP4, DDI1, MRGPRX4, DTX2P1-UPK3BP1-PMS2P11, KCNK15, TCHH, THBS2, IGSF11-AS1, OCA2, LINC00029, TMEM105, ZNF76, NXPE3, ADARB2, KCNG1, B3GNT8, PSG11, CCL19, IL2RB, PRSS30P,
MAPT, DNM1P46, SURF1, CFAP276, GBA3, FIZ1, COMMD6, CX3CL1, FAM117A, HOPX, CCDC87, SH2D5, GAS8-AS1, CCNJL, LTN1, TPST1, INHA, TXNDC9, NR0B2, FAM99B, PPP1R14D
